Gene group: Testis-specific gamma-tubulin ring complex (T-G-TURC)
Species: Drosophila melanogaster
Database: FlyBase gene groups
Identifier: FBgg0001770
Parent terms: subgroup of Gamma-tubulin complexes (G-TUC)

Members (4):
gammaTub23C, t-Grip128, t-Grip91, t-Grip84
